brain small vessel disease 6 with leukoencephalopathy
Xenopus tropicalis, Alliance of Genome Resources disease annotations

A brain small vessel disease characterized by central nervous system manifestations, including migraine, stroke, transient movement disorders, gait disturbance, and progressive cognitive decline that has material basis in heterozygous mutation in the CTSA gene on chromosome 20q13.

Identifier: DOID:0061236
Synonyms: brain small vessel disease 6; BSVD6; CARASAL
Parent terms: is a autosomal dominant disease; is a brain small vessel disease
Evidence codes: IEA electronic annotation

Associated genes (1):
- ctsa (cathepsin A): implicated via orthology, IEA based on CTSA (Hsa)
